GO term: transforming growth factor beta receptor complex assembly
Species: Homo sapiens
Database: Gene Ontology annotations
Description: The aggregation, arrangement and bonding together of a ligand-bound type II transforming growth factor beta (TGF-beta) receptor dimer with a type I TGF-beta receptor dimer, following ligand binding, to form a heterotetrameric TGF-beta receptor complex.
Identifier: GO:0007181
Synonyms: TGF-beta receptor complex assembly; TGF-beta:type II receptor:type I receptor complex assembly; TGFbeta receptor complex assembly
Parent terms: is a protein-containing complex assembly; part of transforming growth factor beta receptor signaling pathway
Aspect: biological process
Evidence codes: IDA direct assay; IEA electronic annotation; TAS traceable author statement

Genes annotated directly (3):
- EID2 (EP300 interacting inhibitor of differentiation 2): involved in, IDA PMID:14612439
- FMOD (fibromodulin): involved in, TAS PMID:8093006
- TGFBR3 (transforming growth factor beta receptor 3): involved in, IEA
